cadmium treated cells
Homo sapiens, Enrichr library Enrichr Users Contributed Lists 2020

Set type: gene lists contributed by users
Resource: https://maayanlab.cloud/Enrichr

Genes (139):
ABCB6, ABCC3, ACOT4, ACOX2, ACTA2, AGMAT, AGRP, AGT, AKR1C1, AKR1C2, AKR1C3, AKR1C4, ARHGAP8, ARHGDIB, ARHGDIG, ARHGEF16, ASCL1, BATF3, BDKRB1, BIK, BLVRB, BSPRY, BTG2, C2CD4C, CAMP,
CASP4, CASP5, CATSPER1, CCDC172, CD68, CDKN1A, CILP, CLDN4, CLU, CNN1, CNTN6, CREB5, CRLF1, CRYAB, CSRP1, CYS1, DHRS3, DRAM1, DUSP13B, ECEL1, ECM1, EDN2, EGR1, ENG, EPCAM,
FDXR, FGFRL1, FTL, G6PD, GADD45A, GADD45B, GAS1, GBE1, GDF15, GLCCI1, HMOX1, HSD17B6, ICAM2, IL11, IL13RA2, IL15, INPP5D, KIF17, LAMB3, LHX2, LPIN3, LRRC32, LYPD1, MAOB, MCAM,
MLC1, MSX2, MT1X, MT2A, MVP, OR12D3, OSGIN1, OTUB2, PDGFRA, PHLDA2, PHLDA3, PLD3, PLEK2, PLEKHB1, PLK3, PLPP2, PROCR, PRR5, PRRX2, PRSS56, PTGR1, PXDC1, RELB, RINL, RRAD,
RSPO4, RUNX3, RYR1, S100A16, S100A3, SCARA3, SEL1L3, SGMS1-AS1, SHISA5, SLC16A3, SLC30A1, SLC30A2, SLC39A10, SLC67A1, SLC7A10, SPINT2, SPOCD1, SSUH2, TAGLN, TCERG1L, TENT5C, TFAP2B, TFRC, TIMP1, TNFRSF10A,
TNFRSF10B, TNFRSF10C, TNFRSF10D, TNFRSF12A, TPM2, TRIM47, TRPV2, TUBB6, UPP1, VAMP5, WIPF3, ZMAT3, ZNF703, ZYX
